prephenate dehydratase activity
Saccharomyces cerevisiae S288C, Gene Ontology annotations

Catalysis of the reaction: prephenate = phenylpyruvate + H2O + CO2.

Identifier: GO:0004664
Parent terms: is a hydro-lyase activity
Aspect: molecular function
Evidence codes: IBA biological aspect of ancestor; IEA electronic annotation; IMP mutant phenotype; RCA reviewed computational analysis

Genes annotated directly (1):
- PHA2 (prephenate dehydratase PHA2): enables, IMP PMID:1532796; IEA; IBA; RCA (part of chorismate metabolic process; occurs in cytosol; has input hydron; has input (1s,4s)-prephenate(2-); has output water); 2 more
